Set: Congestive Heart Failure
Species: Homo sapiens
Database: Enrichr library GeDiPNet 2023
Set type: genes associated with a disease
Resource: http://gedipnet.bicnirrh.res.in/

Genes (300):
ABCC6, ABCC8, ACACA, ACAD9, ACADS, ACE, ACLY, ACTC1, ACVRL1, ADAMTSL2, ADCY5, ADIPOQ, ADRA2C, ADRB1, ADRB3, AGGF1, AGPAT2, AGT, AGTR1, ALB, ALMS1, APCS, APOC1, ATP1A3, ATP2A1,
ATP2A2, ATP5F1A, ATP6V1A, ATXN7, AVP, AVPR2, BAG3, BAMBI, BAZ1B, BCHE, BMP2, BSCL2, CACNA1S, CASR, CAT, CAV1, CAV3, CAVIN1, CCL2, CCN2, CCR6, CDH23, CEP19, CFD, CIDEA,
CLIC2, CLIP2, COG7, COL1A1, COL1A2, CP, CRP, CS, CSF2, CSF3, CXCL2, CXCL8, CYBB, DES, DLST, DMD, DNAJC19, DSP, DSTN, DTNA, EDN1, EDNRA, EDNRB, EFEMP2, ELAC2,
ELN, ELOVL6, ENG, ENPP1, EPG5, EPHX2, ERCC8, EYA4, FASN, FBLN5, FBN1, FGD1, FGF23, FH, FIP1L1, FLNA, FLNC, FOS, FXN, GATAD1, GATM, GBA1, GCG, GDF15, GDF2,
GDNF, GHRL, GJA1, GLA, GLB1, GNA11, GNPTAB, GPR35, GPX4, GRK2, GSK3B, GTF2I, GTF2IRD1, GTPBP3, HADHA, HADHB, HAMP, HAND2, HBA1, HBA2, HFE, HIF1A, HJV, HLA-DRB1, HMOX1,
HNRNPA1, HNRNPA2B1, HRAS, HSPB1, HTR2B, IDS, IFIH1, IFNG, IKBKG, IL1B, IL6, INS, IRF5, ITGB1, JUP, KAT8, KCNJ5, KIF1B, LDB3, LIMK1, LMNA, MAP2K7, MAPRE2, MAX, MDH2,
MECP2, MST1, MSTN, MT-CO1, MT-CO2, MT-CO3, MT-CYB, MT-ND1, MT-ND4, MT-ND5, MT-ND6, MT-TC, MT-TE, MT-TF, MT-TH, MT-TK, MT-TL1, MT-TQ, MT-TS1, MT-TS2, MT-TV, MT-TW, MYD88, MYH6, MYH7,
MYLK2, NDUFAF1, NDUFAF3, NDUFB11, NDUFB8, NDUFS2, NFE2L2, NKX2-5, NOS2, NOS3, NOX1, NOX4, NPPA, NPPB, NPR1, NR3C2, NRG1, NRIP1, NSMCE2, OLR1, PCK1, PDGFRA, PDPK1, PEBP1, PEX7,
PHYH, PIK3CG, PLAT, PLN, PLOD1, PNPLA2, POMC, PON1, PPA2, PPARG, PPARGC1A, PPP1R1A, PRDM16, PRKAG2, PRKAR1A, PRKAR2B, PRL, PSEN1, PSEN2, PSMB8, PTEN, PTGS1, PTGS2, PTH, RAB3GAP2,
RAC1, RASA1, RBM20, RBP4, REN, RET, RETN, RFC2, ROCK2, RPS19, RYR1, SCN1B, SCN4A, SCN5A, SCO2, SDHA, SDHAF2, SDHB, SDHC, SDHD, SELENON, SERPINE1, SF3B1, SGCD, SIRT1,
SLC17A5, SLC19A2, SLC22A5, SLC25A11, SLC25A26, SLC25A3, SLC2A10, SLC9A1, SMAD4, SNAP29, SOD1, SOD2, SOD3, SOX4, STAT1, SURF1, TBL2, TBX20, TCF4, TET2, TF, TLR2, TMEM127, TMEM43, TMEM70,
TNF, TNFRSF1A, TNNI3, TNNT2, TPI1, TPM1, TRIM37, TRPM4, TSC1, TSC2, TTN, TTN-AS1, TUBB, UCN2, UCP1, VCL, VCP, VEGFA, VHL, VWF, WRN, WWTR1, XDH, XYLT1, XYLT2
